Compound: Indigo carmine
Species: Homo sapiens
Database: DSigDB
Evidence: PubChem bioassay activity

Targets (1):
- ESR1 (estrogen receptor 1): Potency 54.4827 uM; ER Potency (uM) 54.4827 uM
